Organism: Homo sapiens
Source: Harmonizome dataset GO Biological Process Annotations 2023
Set type: biological process
Association: gene-biological process associations from curated gene annotations
Measurement: association by literature curation

Genes (32):
- ARL13A (ARF like GTPase 13A)
- ARL13B (ARF like GTPase 13B)
- BBS1 (Bardet-Biedl syndrome 1)
- BBS10 (Bardet-Biedl syndrome 10)
- BBS4 (Bardet-Biedl syndrome 4)
- C2CD3 (C2 domain containing 3 centriole elongation regulator)
- CC2D2A (coiled-coil and C2 domain containing 2A)
- CC2D2B (coiled-coil and C2 domain containing 2B)
- CCDC13 (coiled-coil domain containing 13)
- CEP250 (centrosomal protein 250)
- CEP89 (centrosomal protein 89)
- CSNK1D (casein kinase 1 delta)
- DCTN1 (dynactin subunit 1)
- DISC1 (DISC1 scaffold protein)
- ENKD1 (enkurin domain containing 1)
- FUZ (fuzzy planar cell polarity protein)
- GORAB (golgin, RAB6 interacting)
- IFT122 (intraflagellar transport 122)
- IFT57 (intraflagellar transport 57)
- IFT88 (intraflagellar transport 88)
- MBD1 (methyl-CpG binding domain protein 1)
- PIBF1 (progesterone immunomodulatory binding factor 1)
- RPGRIP1 (RPGR interacting protein 1)
- RPGRIP1L (RPGRIP1 like)
- TBC1D32 (TBC1 domain family member 32)
- TMEM107 (transmembrane protein 107)
- TMEM17 (transmembrane protein 17)
- TMEM216 (transmembrane protein 216)
- TMEM80 (transmembrane protein 80)
- TOGARAM1 (TOG array regulator of axonemal microtubules 1)
- TTC8 (tetratricopeptide repeat domain 8)
- VANGL2 (VANGL planar cell polarity protein 2)

Set: non-motile cilium assembly
Link: http://amigo.geneontology.org/amigo/term/GO_1905515
